# positive regulation of immune system process

Organism: Canis lupus familiaris
Source: Gene Ontology annotations
Aspect: biological process
Further genes annotated only to more specific terms: 565
Evidence codes: IEA electronic annotation

Any process that activates or increases the frequency, rate, or extent of an immune system process.

Genes annotated directly: involved in, IEA (12):
A0A8I3P2V1, A0A8I3PJN5, AQP3, C3AR1, CD4, CD47, CD80, CSF1, RASGRP1, THBS1, TYROBP, XRCC6

Identifier: GO:0002684
Synonyms: up regulation of immune system process; up-regulation of immune system process; upregulation of immune system process
Parent terms: is a regulation of immune system process; is a positive regulation of biological process
Regulates: positively regulates immune system process
Child terms with annotated genes: positive regulation of antigen processing and presentation (3); positive regulation of tolerance induction (1); positive regulation of leukocyte migration (79); positive regulation of leukocyte activation (176); positive regulation of immune effector process (129); positive regulation of neutrophil apoptotic process (3); positive regulation of immune response (393); positive regulation of hemopoiesis (75)
